Organism: Mus musculus
Source: Alliance of Genome Resources disease annotations
Evidence codes: IEA electronic annotation

Associated genes (1):
- Krt74 (keratin 74): implicated via orthology, IEA based on KRT74 (Hsa)

Disease: autosomal dominant woolly hair
A familial woolly hair syndrome that has material basis in heterozygous mutation in the KRT74 gene on chromosome 12q13.13.
Identifier: DOID:0111573
Synonyms: ADWH
Parent terms: is a autosomal dominant disease; is a familial woolly hair syndrome
